# SMN2

Organism: Homo sapiens
Source: miEAA, NPInter mature

microRNAs (46):
hsa-miR-4310, hsa-miR-1202, hsa-miR-338-3p, hsa-miR-212-3p, hsa-miR-3180-3p, hsa-miR-302a-3p, hsa-miR-497-3p, hsa-miR-520a-3p, hsa-miR-186-3p, hsa-miR-23b-3p, hsa-miR-499a-3p, hsa-miR-616-3p, hsa-miR-103a-2-5p, hsa-miR-101-3p, hsa-miR-15a-3p, hsa-miR-4261, hsa-miR-1324, hsa-miR-302b-3p, hsa-miR-494-3p, hsa-miR-130a-3p, hsa-miR-19b-1-5p, hsa-miR-512-3p, hsa-miR-3143, hsa-miR-19a-3p, hsa-miR-520b-3p,
hsa-miR-302d-3p, hsa-miR-372-3p, hsa-miR-579-3p, hsa-miR-520d-3p, hsa-miR-132-3p, hsa-miR-641, hsa-miR-373-3p, hsa-miR-140-3p, hsa-miR-592, hsa-miR-208a-3p, hsa-miR-23a-3p, hsa-miR-3194-5p, hsa-miR-181b-5p, hsa-miR-520c-3p, hsa-miR-208b-3p, hsa-miR-302c-3p, hsa-miR-520e-3p, hsa-miR-302e, hsa-miR-520f-3p, hsa-miR-597-5p, hsa-miR-3145-3p
